nuclear polyadenylation-dependent antisense transcript catabolic process
Xenopus tropicalis, Gene Ontology annotations

The chemical reactions and pathways occurring in the nucleus and resulting in the breakdown of an antisense transcript, initiated by the enzymatic addition of a sequence of adenylyl residues (polyadenylation) at the 3' end the target antisense transcript.

Identifier: GO:0071040
Parent terms: is a antisense RNA transcript catabolic process
Aspect: biological process
Evidence codes: IBA biological aspect of ancestor

Genes annotated directly (1):
- exosc10 (exosome component 10): involved in, IBA
